PTW/PP1 phosphatase complex
Schizosaccharomyces pombe, Gene Ontology annotations

A protein serine/threonine phosphatase complex that contains a catalytic subunit (PPP1CA, PPP1CB or PPP1CC) and the regulatory subunits PPP1R10 (PNUTS), TOX4 and WDR82, and plays a role in the control of chromatin structure and cell cycle progression during the transition from mitosis into interphase.

Identifier: GO:0072357
Parent terms: is a protein phosphatase type 1 complex
Aspect: cellular component
Evidence codes: IEA electronic annotation; IPI physical interaction

Genes annotated directly (3):
- sds21 (serine/threonine protein phosphatase PP1 catalytic subunit Sds21): part of, IPI with sds22 PMID:15335873; IEA
- sds22 (serine/threonine protein phosphatase PP1 regulatory subunit Sds22): part of, IPI with dis2 PMID:15335873; IPI with sds21 PMID:15335873
- dis2 (type 1 serine/threonine-protein phosphatase catalytic subunit Dis2): part of, IPI with sds22 PMID:15335873; IEA
